Organism: Gallus gallus
Source: Gene Ontology annotations
Aspect: molecular function
Evidence codes: IBA biological aspect of ancestor; IEA electronic annotation

Genes annotated directly (5):
- EIF4G1: enables, IEA
- EIF4EBP2: enables, IEA; IBA
- EIF4EBP1: enables, IEA
- C8orf88 (chromosome 8 open reading frame 88): enables, IBA
- LARP1 (La ribonucleoprotein domain family member 1): enables, IEA

GO term: eukaryotic initiation factor 4E binding
Binding to eukaryotic initiation factor 4E, a polypeptide factor involved in the initiation of ribosome-mediated translation.
Identifier: GO:0008190
Synonyms: eIF4E binding
Parent terms: is a translation initiation factor binding
